Organism: Homo sapiens
Source: Enrichr library Rummagene kinases
Set type: gene sets mined from supplementary tables of open-access papers
Resource: https://rummagene.com/

Genes (40):
TWF1, ADCK2, RIOK3, BRD3, TAF1, WHR1, FASTK, TWF2, RPS6KA3, TRRAP, ADCK1, RPS6KC1, RIOK2, RIOK1, BRD4, MTOR, C8orf44-SGK3, SGK1, COQ8A, BRDT, BRD2, TAF1L, COQ8B, ATM, BCR,
STK32A, SGK3, PDK2, RPS6KL1, HSPB8, ATR, STK32C, PRKDC, SGK2, SMG1, STK32B, RPS6KA2, BCKDK, RPS6KA6, ADCK5

Gene set: PMC3229113-gmb-34-1-587-suppl1.pdf-1-RSK1 RPS6KA1
Study: PMC3229113
